Organism: Caenorhabditis elegans
Source: WormEnrichr library Coexpression Predicted GO Biological Process 2018
Set type: genes predicted for the term from their co-expression with genes already linked to it

Genes (175):
ech-5, abhd-3.1, tmem-135, act-5, camt-1, unc-54, asp-3, unc-27, fce-1, klf-1, Y32F6A.4, tnt-2, catp-7, nkb-3, madf-9, nuo-5, ltah-1.2, aagr-2, dhcr-24, coq-1, AC3.5, pph-5, clp-7, gpi-1, haao-1,
spl-1, ctsa-2, asp-2, copg-1, abhd-3.2, men-1, cyp-33C9, vha-16, vha-4, act-1, K02F3.2, elo-2, hxk-2, erm-1, elo-1, ctsa-3.1, sptl-1, got-2.2, Y7A5A.1, sec-23, nhx-8, inx-16, daf-22, gsnl-1, wars-1,
etfa-1, nep-2, nkb-1, cpna-1, adt-2, aagr-1, nspg-6, pgp-3, pxl-1, tpi-1, rps-4, pcp-3, eat-6, sulp-7, asp-5, phb-1, Y70G10A.3, tdo-2, gpd-2, F56F10.1, mxl-3, pcp-1, cpr-5, ldp-1, acly-1,
kcc-2, copb-1, got-1.2, gly-5, Y47G6A.5, T25B9.9, ceh-18, trak-1, ace-2, aqp-7, asp-1, gta-1, rack-1, fat-6, pde-6, fbl-1, haf-9, gpd-3, aldo-1, kat-1, vha-5, pmt-2, Y41D4A.4, C14H10.3, rps-3,
cox-15, gba-1, gcp-2.1, alp-1, tax-6, csq-1, cri-3, K12H4.7, unc-11, strt-10, bas-1, asb-2, vha-12, fum-1, cept-1, rhr-1, fbp-1, gob-1, elo-3, bckd-1B, prdh-1, coq-8, let-754, smp-2, pept-3,
lev-11, apy-1, C18B2.5, C01B10.3, T04A8.7, rpl-9, C04E12.4, pck-2, gas-1, eelo-2, B0303.11, mlc-1, srdh-1, pck-1, hpd-1, zipt-2.1, kcc-1, mdh-2, bcat-1, acs-1, zip-3, saeg-1, pgk-1, asg-2, fshr-1,
pod-2, acl-7, haf-4, pmt-1, oatr-1, gsy-1, F35C8.5, nduf-9, snf-3, mca-3, alh-8, Y16B4A.2, mdh-1, vha-20, spl-3, mbl-1, hsp-6, acox-1.4, col-42, R07E3.1, rps-5, vha-6, pgm-1, sdha-1, mlc-2

Set: carbohydrate catabolic process (GO:0016052)
